# toe syndactyly

Organism: Homo sapiens
Source: Harmonizome dataset HPO Gene-Disease Associations
Set type: phenotype
Association: gene-phenotype associations by mapping disease genes to disease phenotypes
Measurement: association by data aggregation

Webbing or fusion of the toes, involving soft parts only or including bone structure. Bony fusions are revered to as bony Syndactyly if the fusion occurs in a radio-ulnar axis. Fusions of bones of the toes in a proximo-distal axis are refered to as Symphalangism. (Human Phenotype Ontology, HP_0001770)

Genes (110):
ARHGAP31, B3GLCT, BCOR, BCR, BMP2, BMP4, BMPR1B, BRCA2, BRIP1, CCNQ, CD96, CLCF1, COL7A1, CRKL, CUL4B, DDX11, DHCR7, DYNC2H1, DYNC2I1, DYNC2I2, EFNB1, ERCC4, FANCA, FANCB, FANCC,
FANCD2, FANCE, FANCF, FANCG, FANCI, FANCL, FANCM, FBLN1, FGFR1, FGFR2, FIG4, FLII, FLNA, FNBP4, FRAS1, FREM2, GDF5, GJA1, GLI3, GNE, GPC3, GPC4, GRIP1, HDAC4, HDAC8,
HOXD13, IFT140, IFT172, IFT80, IRF6, KCNJ2, KCTD1, KIF7, LAMA3, LAMB3, LAMC2, LIG4, LMBR1, LRP4, MAPK1, MEF2C, MIPOL1, MMP1, MYCN, MYH8, NECTIN1, NECTIN4, NIPBL, NOG, NSUN2,
PALB2, PHGDH, PIK3CA, PORCN, RAB23, RAD21, RAD51C, RAI1, RBBP8, RBPJ, RIPK4, ROR2, SALL1, SALL4, SC5D, SF3B4, SHANK3, SHH, SIX6, SLC12A6, SLX4, SMAD4, SMC1A, SMC3, SMOC1,
TBX15, TBX22, TCTN3, TFAP2B, TP63, TTC21B, TWIST1, WDR19, WNT10B, WNT7A

Link: http://compbio.charite.de/hpoweb/showterm?id=HP:0001770
